Organism: Rattus norvegicus
Source: Gene Ontology annotations
Aspect: biological process
Evidence codes: IDA direct assay

Genes annotated directly (1):
- Wnt7b (Wnt family member 7B): involved in, IDA PMID:18177422

Further genes annotated to more specific terms (13):
Vil1 Ush1c Nefl Cdhr2 Cntn2 Xk Cdhr5 Nefm Gla Pls1 Kel Wnt7a Ezr

GO term: regulation of cell projection size
A process that modulates the size of a cell projection.
Identifier: GO:0032536
Parent terms: is a regulation of cellular component size
Child terms with annotated genes: regulation of axon diameter (7); regulation of microvillus length (6)
